Set: beta-galactosidase complex
Species: Homo sapiens
Database: Enrichr library Jensen COMPARTMENTS
Set type: proteins located in a subcellular compartment
Resource: http://compartments.jensenlab.org/

Genes (303):
A1CF, AARD, ABI3BP, ACAN, ACP2, ACTB, AKT1, ALB, ALG13, ALG14, AMT, ANKRD17, ANXA5, APC, APOBEC1, APOE, ARPC1B, ASGR1, ATG5, ATOH1, B3GALT4, BCL2, BCL2L1, BCLAF1, BMP2,
C8B, CABP5, CALR3, CASP3, CBLN2, CBLN3, CBLN4, CBX3, CCDC6, CCL7, CCND1, CD1E, CD207, CD34, CD4, CD44, CD79A, CD8A, CDKN1A, CDKN2A, CFTR, CHD7, CLPB, CLU, COMP,
CREBZF, CSF2, CSRP2, CTNNB1, CTSA, CTSB, CTSC, CTSD, CTSS, CYB5A, CYP4F22, DBX1, DDX53, DERL3, DHODH, DLAT, DLX6, DMC1, DMWD, DNASE1L1, DPP3, ELFN1, ELN, EPHA4, EPHA5,
ERCC5, ERF, ERVW-1, F9, FAM161A, FAS-AS1, FGF1, FGF2, FGF3, FGF7, FLVCR1, FLVCR2, FOXO3, FUT4, GAD1, GALK1, GALM, GAP43, GATA5, GATA6, GCFC2, GDNF, GFAP, GJA1, GLB1,
GLYAT, GP2, GPD1, GPHA2, GPR132, GRPEL1, GTPBP1, GUSB, GYPA, GYPC, H2AX, H2BC21, HAND1, HBE1, HEXA, HEXB, HHEX, HIVEP3, HMGA1, HMGA2, HMGCR, HOXA7, HOXB8, HPR, HSA-MIR-125B-5P,
HSA-MIR-191-5P, HSA-MIR-376A-3P, HSA-MIR-486-5P, HSA-MIR-542-5P, HSPA4, HSPD1, HTN1, IFT38, IGF1, IK, IL12A, IL12B, IL17RD, IL6, INS, ISL1, ISYNA1, ITPK1, KCNK1, KL, KRT24, LAMB1, LAMP1, LAMP2, LCTL,
LGALS3, LGALS4, LGALS7, LGALS7B, LMLN, LMO1, LOXL1, LRCH4, LRRC1, LRRN4, LUC7L3, LUM, LYVE1, M6PR, MAK16, MBNL1, MED31, MEOX2, MGAT4C, MIR7-3HG, MLH1, MLLT1, MLN, MSX1, MUC13,
MYC, MYF5, MYL1, MYOD1, NAA40, NAMPT, NECTIN1, NEFH, NEU1, NEUROD2, NEUROG1, NFKBIA, NFYB, NGF, NHLH1, NINJ1, NOS3, NPY, NTF3, OGA, OLA1, OPN4, OST4, PARP1, PBK,
PDC, PDCL, PDLIM7, PDXK, PENK, PEX2, PFDN6, PGD, PGPEP1, PHGDH, PILRA, PLAC1, PLVAP, PLXDC2, PNPT1, PNRC1, POU4F2, POU5F1, PPP1R8, PPP2R5A, PRDX1, PSAT1, PSMC1, PSMD6, PTH2,
PTH2R, PTMA, PTPN2, RAD51, RB1, RDH11, REL, RGL1, RGN, RHOBTB3, RNASE2, RNASET2, RPL3, RPL31, RPS17, RRAD, SCARF2, SCPEP1, SEC23B, SEPHS1, SFRP2, SIRT1, SLAIN1, SLC13A3, SLC14A2,
SLC25A13, SLC9A7, SLTM, SNAI2, SNRPA, SOD3, SOX15, SPAG11A, SPAG11B, SPANXA1, SPARC, SPDYA, SPEN, SRF, SRI, SRPRA, STMN2, STOML1, SUPT6H, TAGLN, TCEAL1, TENM1, TF, TFEB, TFPI,
TGFB1, THY1, TIAM2, TMEM53, TMOD1, TMPRSS13, TNC, TNF, TNFRSF14, TNPO2, TP53, TRIM24, TRMT1, UQCC1, UTRN, VAMP5, VASN, VEGFA, VIPR2, VWA1, WNT1, WNT8B, XK, ZFYVE16, ZNF35,
ZP2, ZP3, ZP4
